ICAM3
Homo sapiens, Harmonizome dataset MSigDB Cancer Gene Co-expression Modules

intercellular adhesion molecule 3. The protein encoded by this gene is a member of the intercellular adhesion molecule (ICAM) family. All ICAM proteins are type I transmembrane glycoproteins, contain 2-9 immunoglobulin-like C2-type domains, and bind to the leukocyte adhesion LFA-1 protein. This protein is constitutively and abundantly expressed by all leucocytes and may be the most important ligand for LFA-1 in the initiation of the immune response. It functions not only as an adhesion molecule, but also as a potent signalling molecule. [provided by RefSeq, Jul 2008] (NCBI Entrez Gene Database, 3385)

Link: http://www.broadinstitute.org/gsea/msigdb/cards/GNF2_ICAM3
Set type: co-expressed gene
Association: gene-gene associations by co-expression of genes across collections of microarray samples
Measurement: gene expression by microarray or RNA-seq

Genes (39):
TMEM127, SLA, PTPN6, LST1, ARHGAP25, ICAM3, GMIP, EMP3, RIN3, WAS, HSD17B11, APOBR, CASP4, FMNL1, HLA-F, TXNIP, GMFG, SH3BGRL3, HLA-G, ADAM8, PTPRC, ACAP2, PSTPIP1, HLA-E, RIPOR2,
GIT2, MAX, STAT6, ARRB2, SELL, MYO1F, DAZAP2, IRF1, GPSM3, HCLS1, EVI2B, TUT7, ITGB2, DPEP2
